Organism: Homo sapiens
Source: Harmonizome dataset DisGeNET Gene-Phenotype Associations
Set type: phenotype
Association: gene-phenotype associations curated from genetic association studies
Measurement: genetic association by data aggregation from genome-wide association and other genetic association studies

Genes (14):
AMT, GCSH, GLDC, GLRX5, ISCA2, MMAA, MMAB, MMUT, NFU1, PCCA, PCCB, PSAT1, SLC30A10, SLC7A7

Gene set: Hyperglycinemia
An elevated concentration of glycine in the blood. (Human Phenotype Ontology, HP_0002154)
Link: https://www.disgenet.org/browser/0/1/0/C0751747
